Organism: Mus musculus
Source: MSigDB 2026.2.Mm, GO biological process

Members (79):
- Plscr2 (phospholipid scramblase 2)
- Xkr4 (XK related 4)
- Atp8b1 (ATPase, class I, type 8B, member 1)
- Gba2 (glucosidase beta 2)
- Xkr9 (XK related 9)
- Clptm1l (CLPTM1-like)
- Serinc5 (serine incorporator 5)
- P2rx7 (purinergic receptor P2X, ligand-gated ion channel, 7)
- Xrcc4 (X-ray repair complementing 4)
- Tlcd2 (TLC domain containing 2)
- Atp10b (ATPase, class V, type 10B)
- Tmem30c
- Pitpna (phosphatidylinositol transfer protein, alpha)
- Serinc2 (serine incorporator 2)
- Kcnn4 (potassium intermediate/small conductance calcium-activated channel, subfamily N, member 4)
- Tmem63b (transmembrane protein 63b)
- Abcb1a (ATP-binding cassette, sub-family B member 1A)
- Slc4a1 (solute carrier family 4 (anion exchanger), member 1)
- Ano4 (anoctamin 4)
- Atp10a (ATPase, class V, type 10A)
- Atp8b5 (ATPase, class I, type 8B, member 5)
- Atg9b (autophagy related 9B)
- Atp9a (ATPase, class II, type 9A)
- Xkr8 (XK related 8)
- Pitpnm2 (phosphatidylinositol transfer protein, membrane-associated 2)
- Atp8b2 (ATPase, class I, type 8B, member 2)
- Abca7 (ATP-binding cassette, sub-family A member 7)
- Atp8b3 (ATPase, class I, type 8B, member 3)
- Ano5 (anoctamin 5)
- Abca12 (ATP-binding cassette, sub-family A member 12)
- Pctp (phosphatidylcholine transfer protein)
- Mfsd2a (MFSD2 lysolipid transporter A, lysophospholipid)
- Atp9b (ATPase, class II, type 9B)
- Atp11a (ATPase, class VI, type 11A)
- Plscr1 (phospholipid scramblase 1)
- Syt1 (synaptotagmin I)
- Atp11c (ATPase, class VI, type 11C)
- Ano9 (anoctamin 9)
- Serinc3 (serine incorporator 3)
- Tmem30a
- Vmp1 (vacuole membrane protein 1)
- Plscr1l1 (phospholipid scramblase 1 like 1)
- Plscr5 (phospholipid scramblase family, member 5)
- Plscr3 (phospholipid scramblase 3)
- Abcg1 (ATP binding cassette subfamily G member 1)
- Xkr6 (XK related 6)
- Atp11b (ATPase, class VI, type 11B)
- Prelid1 (PRELI domain containing 1)
- Atg9a (autophagy related 9A)
- Abca4 (ATP-binding cassette, sub-family A member 4)
- Trpc5 (transient receptor potential cation channel, subfamily C, member 5)
- Ptch1 (patched 1)
- Slc66a2 (solute carrier family 66 member 2)
- Abca3 (ATP-binding cassette, sub-family A member 3)
- Xkr7 (XK related 7)
- Atp8a2 (ATPase, aminophospholipid transporter-like, class I, type 8A, member 2)
- Atp8b4 (ATPase, class I, type 8B, member 4)
- Fasl (Fas ligand)
- Abca2 (ATP-binding cassette, sub-family A member 2)
- Ano3 (anoctamin 3)
- Tmem30b
- Spns2 (SPNS lysolipid transporter 2, sphingosine-1-phosphate)
- Plscr4 (phospholipid scramblase 4)
- Ano6 (anoctamin 6)
- Atp8a1 (ATPase phospholipid transporting 8A1)
- Abcb4 (ATP-binding cassette, sub-family B member 4)
- Triap1 (TP53 regulated inhibitor of apoptosis 1)
- Ano7 (anoctamin 7)
- Pitpnm1 (phosphatidylinositol transfer protein, membrane-associated 1)
- Mfsd2b (MFSD2 lysolipid transporter B, sphingolipid)
- Tlcd1 (TLC domain containing 1)
- Abcb1b (ATP-binding cassette, sub-family B member 1B)
- Stxbp1 (syntaxin binding protein 1)
- Rft1 (RFT1 homolog)
- Vdac2 (voltage-dependent anion channel 2)
- Abcc1 (ATP-binding cassette, sub-family C member 1)
- Tmem41b (transmembrane protein 41B)
- Abca1 (ATP-binding cassette, sub-family A member 1)
- Pitpnb (phosphatidylinositol transfer protein, beta)

Gene list: GOBP_REGULATION_OF_MEMBRANE_LIPID_DISTRIBUTION
regulation of membrane lipid distribution
Exact source: GO:0097035
